Thermococcus cleftensis: curated Gene Ontology annotations
Source: UniProt-GOA
Evidence codes: EXP inferred from experiment

AMPylase activity (molecular function, GO:0070733)
- mntA (Protein adenylyltransferase MntA): enables, EXP PMID:33045733
